Organism: Homo sapiens
Source: Harmonizome dataset HMDB Metabolites of Enzymes
Set type: metabolite
Association: protein-metabolite associations by manual literature curation
Measurement: association by literature curation

Genes (18):
GUSB UGT1A1 UGT1A10 UGT1A3 UGT1A4 UGT1A5 UGT1A6 UGT1A7 UGT1A8 UGT1A9 UGT2A1 UGT2A3 UGT2B11 UGT2B15 UGT2B17 UGT2B28 UGT2B4 UGT2B7

Set: Phenethylamine glucuronide
Link: http://www.hmdb.ca/metabolites/HMDB10323
